499 genes up-regulated by SARS-CoV-2 in Calu-3 cells from GSE148729
Homo sapiens, Enrichr library COVID-19 Related Gene Sets 2021

Study: GSE148729
Set type: gene sets from coronavirus studies: infection signatures, host interactors and screen hits
Resource: https://maayanlab.cloud/covid19/

Genes (395):
ABCA3, ABCC10, ACCS, ADAM19, ADAMTS15, ADGRF2P, AGO2, AGO4, AHDC1, AHNAK2, AKAP12, AKAP13, ALPK3, AMOTL2, AMPD2, ANGPTL4, ANKHD1, ANKRD50, AP5B1, ARHGAP23, ARHGEF12, ARHGEF18, ARID3B, ARL10, ASB1,
ASH1L, ATF3, ATP11A, ATP2A2, ATP6AP1, ATP6V0A1, BCORL1, BHLHE40, BICD2, BLTP3A, BORCS8, BRPF3, BTBD3, BTBD7, BTNL9, CACNG8, CAMK4, CAMTA2, CAPN15, CAPNS1, CAPRIN2, CARD10, CBL, CCDC163, CCDC69,
CCDC9B, CCN2, CD274, CDCP1, CDKN1A, CDON, CELF1, CELSR1, CELSR3, CEMIP, CERK, CFAP251, CHD3, CHST3, CNOT6, COL7A1, CRTC1, CSNK1D, CSRNP1, CTAGE15, CTSK, CUL9, DCAF1, DCUN1D2, DDHD2,
DENND5A, DHX34, DHX37, DIDO1, DIP2A, DIP2B, DLC1, DMRTA1, DNHD1, DNMBP, DOCK5, DOCK7, DOHH, DSP, DYRK1B, DYSF, EGFR, EGR1, EIF4G3, ELK3, EME2, EP400, ERC1, ERRFI1, ETS1,
ETS2, ETV6, EYA3, EYA4, FAM131B, FASN, FBXL18, FBXL20, FERMT1, FGFR1, FLCN, FNDC3B, FOXK1, FRMD6, FUBP3, FUS, FZD1, FZD8, GARIN1A, GATA6, GBA2, GBF1, GEMIN4, GFOD1, GJC1,
GNA12, GOLGA3, GPR135, GPR75, GPRASP1, GSK3A, GTF2H4, H6PD, HAS2, HAS3, HELZ, HERC2, HIPK2, HIVEP1, HK2, HMGXB3, HOMER2, HOOK2, HSPG2, HUWE1, IFNB1, IFNE, IFNL1, IFNL2, IGF1R,
IGFBP4, IL18BP, IL1R1, IL4R, INSR, INTS1, INTS5, IREB2, IRGQ, ISL2, ITGA2, ITPR3, ITPRIPL2, JAG1, JHY, JOSD1, JUN, JUNB, KCNC4, KCNH8, KCNJ11, KCNJ15, KCTD1, KCTD19, KHNYN,
KIAA0232, KIAA1217, KIAA1549, KIAA1549L, KLF4, KLF6, KLF7, KLHL18, KLHL21, KLHL36, KMT2A, KMT2C, KMT2D, KSR2, LAMA5, LARP1, LENG8, LGALSL, LIF, LMLN, LONRF2, LRCH1, LRFN3, LRRC37A, LTBP2,
LTO1, LURAP1L, MAFK, MAML1, MAP1B, MAP3K10, MAP3K9, MARS2, MBD6, MBLAC2, MCM3AP, MDN1, MEGF8, MGA, MICAL2, MIDN, MKNK1, MLXIP, MOGAT1, MORC2, MPRIP, MRTFA, MRTFB, MTF1, MTHFR,
MTMR3, MTR, MYADM, MYO10, MYO1G, MYSM1, NAV1, NBEAL2, NBPF14, NBPF20, NCKAP5L, NDST2, NES, NEU3, NFAT5, NFIC, NFKBIZ, NPIPA1, NPIPB4, NUAK1, NUP210, NUP98, ONECUT3, OSBP, OTUD4,
PADI1, PCLO, PCNX2, PCNX3, PDGFB, PDLIM4, PDPK1, PFKFB3, PHKA1, PIAS2, PLEC, PLK3, PLXNA1, POLR2J2, POLR3H, POMK, PPARGC1B, PPM1L, PPP4C, PPTC7, PRAG1, PRICKLE1, PRKAG2, PRR14L, PSORS1C1,
PTPN21, PTPRE, QSER1, RAI1, RAI14, RALGAPA2, RAP1GAP2, RAPGEF6, RASA3, RASAL2, RASGRF2, RBMS2, RCOR1, RESF1, RFX1, ROCK1, RUBCN, RUNX1, SACK1F, SACK1G, SACK1H, SBF2, SCAF1, SEC16A, SEC24B,
SEMA4D, SEMA7A, SERPINB8, SERTAD2, SETD1B, SETD5, SHANK2, SIAE, SKI, SLC22A14, SLC25A30, SLC25A37, SLC25A51, SLC71A3P, SLC7A5, SLC9A1, SMG1, SMURF1, SNTB1, SNX33, SOCS3, SOCS7, SPG7, SPRY1, SSH1,
SSH2, SUPT6H, SUSD6, SYMPK, TANC2, TATDN2, TBX18, TENT4A, TEP1, THBS1, TIAM2, TICAM1, TMEM117, TMEM150C, TMEM184A, TNFAIP3, TNS4, TRAM2, TRIB1, TRIM11, TRIM56, TSPAN14, TTLL4, TUFT1, TUT7,
UBAP1L, UBE2O, UBE2Q1, UBR3, USF3, USP20, USP36, WDFY3, WNK1, WNT4, ZBTB18, ZBTB24, ZBTB7A, ZC3H13, ZHX3, ZKSCAN2, ZNF112, ZNF142, ZNF189, ZNF202, ZNF217, ZNF248, ZNF257, ZNF264, ZNF275,
ZNF316, ZNF318, ZNF324, ZNF37A, ZNF462, ZNF526, ZNF562, ZNF566, ZNF573, ZNF585A, ZNF587, ZNF587B, ZNF592, ZNF594, ZNF618, ZNF672, ZNF749, ZNF764, ZNF805, ZSWIM3
